GLRA2
Homo sapiens, Enrichr library BioPlex 2017

Set type: proteins that physically interact with the named protein or belong to its complex
Resource: http://bioplex.hms.harvard.edu/

Genes (14):
- AMFR (autocrine motility factor receptor)
- BSCL2 (BSCL2 lipid droplet biogenesis associated, seipin)
- CNNM1 (cyclin and CBS domain divalent metal cation transport mediator 1)
- FAM3C (FAM3 metabolism regulating signaling molecule C)
- KCTD17 (potassium channel tetramerization domain containing 17)
- KCTD2 (potassium channel tetramerization domain containing 2)
- LNPEP (leucyl and cystinyl aminopeptidase)
- LRP12 (LDL receptor related protein 12)
- MARCHF6 (membrane associated ring-CH-type finger 6)
- NUP35 (nucleoporin 35)
- PKD2 (polycystin 2, transient receptor potential cation channel)
- TF (transferrin)
- TMEM87A (transmembrane protein 87A)
- UBR3 (ubiquitin protein ligase E3 component n-recognin 3)
